Organism: Homo sapiens
Source: Enrichr library Rare Diseases AutoRIF Gene Lists
Set type: genes associated with a disease
Resource: https://amp.pharm.mssm.edu/geneshot/

Genes (27):
ELOVL4, PQBP1, SLC8A2, MECP2, RIOX2, BEST1, DHX34, ABCA4, OCRL, PROM1, PCDH18, ERG, PAFAH1B1, HES1, DCX, CASK, POLE, PKHD1, BCL11A, PRPH2, MEIS3, ARHGAP35, RPE, USP9X, NAPA,
HESX1, NPAS1

Gene set: Stargardt macular degeneration absent or hypoplastic corpus callosum mental retardation and dysmorphic features
